Organism: Homo sapiens
Source: miEAA, miRTarBase mature

microRNAs (13):
- hsa-miR-1255b-2-3p
- hsa-miR-1266-3p
- hsa-miR-139-3p
- hsa-miR-3622a-3p
- hsa-miR-3622b-3p
- hsa-miR-412-3p
- hsa-miR-4292
- hsa-miR-4786-5p
- hsa-miR-642b-5p
- hsa-miR-670-5p
- hsa-miR-6754-3p
- hsa-miR-6765-3p
- hsa-miR-6791-5p

microRNA set: C14orf180
